GO term: fructose-bisphosphate aldolase activity
Species: Candida tropicalis MYA-3404
Database: Gene Ontology annotations
Description: Catalysis of the reaction: beta-D-fructose 1,6-bisphosphate = D-glyceraldehyde 3-phosphate + dihydroxyacetone phosphate.
Identifier: GO:0004332
Parent terms: is a aldehyde-lyase activity
Aspect: molecular function
Evidence codes: IEA electronic annotation

Genes annotated directly (1):
- FBA1 (fructose-bisphosphate aldolase): enables, IEA
